GO0015809 arginine transport
Mus musculus, miEAA, miRWalk GO mature

microRNAs (8):
mmu-let-7b-5p, mmu-miR-122-5p, mmu-miR-149-5p, mmu-miR-17-5p, mmu-miR-24-3p, mmu-miR-26a-5p, mmu-miR-30e-5p, mmu-miR-340-5p
